phagolysosome
Homo sapiens, Harmonizome dataset COMPARTMENTS Text-mining Protein Localization Evidence Scores

A membrane-bounded intracellular vesicle formed by maturation of an early phagosome following the ingestion of particulate material by phagocytosis; during maturation, phagosomes acquire markers of late endosomes and lysosomes. (Gene Ontology, GO_0032010)

Set type: cellular component
Association: protein-cellular component associations from automated text-mining of biomedical literature
Measurement: association by text-mining

Genes (195):
LAMP1, ACP3, CTSD, SLC11A1, KRT83, RAB34, LAMP2, FTL, EEA1, FTH1, DECR1, RILP, MPO, NLRP3, MRC1, APOE, PIK3C3, GUSB, MORN2, ATP12A, ATP4A, CTSL, IRGM, LYZ, DRG1,
CAT, TFRC, HLA-B, PI3, EPX, CTSB, CTSS, CD4, CTSG, ESX1, FCGR2A, CD63, PTBP2, LPO, RAB22A, FXYD1, DEFA4, SYTL1, CLC, CARD17P, TLR2, HCK, ALB, CD1B, ACP2,
TG, ZNF85, CERK, CD1C, CARD9, FLOT1, TLR9, WDR83, PPA2, VAMP8, DNAH8, TNF, RBKS, PPARGC1B, AQR, VIPAS39, EPGN, SLC34A1, RAB5A, MEFV, VTI1B, HLA-DPB1, SLC40A1, C7, M6PR,
CD68, PIGB, ATG9A, RAB20, PTPN6, CD209, CTSC, CAMP, KCNB1, SLC11A2, RAPGEF3, BEAN1, CR1, VAMP3, TF, CALM2, CALM3, CALM1, BCKDHA, RAB31, AKAP13, SOD2, RAP2B, CD86, NOS2,
TIMD4, TMPRSS13, DCTN1, ITGAM, DGKD, EDA, RUBCN, AZU1, RAB24, PGM1, FCGR1A, HAVCR1, GZMH, BECN1, HTRA1, ANXA2, S100A9, BPI, UTY, SPTLC2, RAB5B, HSPD1, DHFR, VPS33B, APEH,
IDH2, LXN, GNPDA1, SYK, MMP12, RAB7A, SMPD1, RAC2, SNF8, RBBP9, NCBP1, CD1E, TCN1, MIR210, CD40, CAPN7, NRDC, ABCC4, STX6, CNTN3, CFTR, RHO, VSX1, RAB21, MTR,
ALPG, ALPL, ALPP, PSMB4, HLA-DMA, CLEC7A, IL22, CD55, ANTXR2, BLVRB, ANXA4, ENTPD4, B4GALNT2, VARS1, MTO1, REEP5, ABCB1, HPD, FANCL, LGMN, EPB41, NDUFAB1, STOM, XPNPEP1, AMPD2,
OSTC, ATP11A, TPT1, USP9X, TP53INP1, DUT, G6PC1, CTSE, KRT9, PLOD1, CAST, MRPS7, REN, KDELR1, IDE, LARS1, LAP3, ANXA6, ST8SIA2, SLC17A5
